Set: mrp1
Species: Homo sapiens
Database: Harmonizome dataset GeneRIF Biological Term Annotations
Set type: biological term
Association: gene-biological term associations from literature-supported statements describing functions of genes
Measurement: association by literature curation

Genes (41):
ABCA2, ABCA3, ABCB1, ABCB4, ABCC1, ABCC10, ABCC2, ABCC3, ABCC4, ABCC5, ABCG2, AKT1, ATP7B, BCL2, CD40, CD9, CIAPIN1, FUT4, FUT6, FUT8, GSTP1, HIF1A, MDM4, MGMT, MIR126,
MIR326, MTOR, MUC4, MVP, MYCN, NFE2L2, PGPEP1, PTEN, PTGS2, SLCO2B1, SP1, ST3GAL5, ST8SIA4, VEGFA, YBX1, ZKSCAN1
